Organism: Homo sapiens
Source: miEAA, NPInter precursor

microRNAs (9):
- hsa-mir-107
- hsa-mir-122
- hsa-mir-150
- hsa-mir-194-2
- hsa-mir-196a-2
- hsa-mir-222
- hsa-mir-24-1
- hsa-mir-448
- hsa-mir-6838

microRNA set: NONHSAG014490
